# proteasomal ubiquitin-independent protein catabolic process

Organism: Saccharomyces cerevisiae S288C
Source: Gene Ontology annotations
Aspect: biological process
Evidence codes: IBA biological aspect of ancestor; IDA direct assay; IEA electronic annotation; IGI genetic interaction

The chemical reactions and pathways resulting in the breakdown of a protein or peptide by hydrolysis of its peptide bonds that is mediated by the proteasome but do not involve ubiquitin.

Genes annotated directly (17):
- BLM10 (proteasome activator BLM10): involved in, IDA PMID:23706739; IBA
- PRE1 (proteasome core particle subunit beta 4): involved in, IDA PMID:19162040; IEA
- PRE10 (proteasome core particle subunit alpha 7): involved in, IDA PMID:19162040; IEA
- PRE2 (proteasome core particle subunit beta 5): involved in, IDA PMID:19162040; IEA
- PRE3 (proteasome core particle subunit beta 1): involved in, IDA PMID:19162040; IEA
- PRE4 (proteasome core particle subunit beta 7): involved in, IDA PMID:19162040; IEA
- PRE5 (proteasome core particle subunit alpha 6): involved in, IDA PMID:19162040; IEA
- PRE6 (proteasome core particle subunit alpha 4): involved in, IDA PMID:19162040; IEA
- PRE7 (proteasome core particle subunit beta 6): involved in, IDA PMID:19162040; IEA
- PRE8 (proteasome core particle subunit alpha 2): involved in, IDA PMID:19162040; IEA
- PRE9 (proteasome core particle subunit alpha 3): involved in, IDA PMID:19162040; IEA
- PUP1 (proteasome core particle subunit beta 2): involved in, IDA PMID:19162040; IEA
- PUP2 (proteasome core particle subunit alpha 5): involved in, IDA PMID:19162040; IEA
- PUP3 (proteasome core particle subunit beta 3): involved in, IDA PMID:19162040; IEA
- SCL1 (proteasome core particle subunit alpha 1): involved in, IDA PMID:19162040; IEA
- SSE1 (adenyl-nucleotide exchange factor SSE1): involved in, IGI with SSE2 PMID:29507114; IEA
- SSE2 (adenyl-nucleotide exchange factor SSE2): involved in, IGI with SSE1 PMID:29507114; IEA

Identifier: GO:0010499
Parent terms: is a proteasomal protein catabolic process
